Dtl
Mus musculus, miEAA, NPInter mature

microRNAs (10):
- mmu-miR-129-2-3p
- mmu-miR-148a-3p
- mmu-miR-3099-3p
- mmu-miR-34a-5p
- mmu-miR-34b-3p
- mmu-miR-34c-3p
- mmu-miR-449a-5p
- mmu-miR-449b
- mmu-miR-449c-5p
- mmu-miR-684
